# Autoimmune pulmonary alveolar proteinosis

Organism: Homo sapiens
Source: Orphanet rare diseases and associated genes

A rare primary interstitial lung disease characterized by the accumulation of lipids and proteins related to surfactant in the alveoli in association with the presence of antibodies against granulocyte-macrophage colony-stimulating factor (GM-CSF). The disease leads to a progressive impairment of gas exchange and respiratory insufficiency.

Associated genes (1):
- HLA-DRB1 (major histocompatibility complex, class II, DR beta 1): major susceptibility factor, PMID:33589587

Identifier: ORPHA:747
Parent terms: is a Primary interstitial lung disease specific to adulthood
